Organism: Canis lupus familiaris
Source: Gene Ontology annotations
Aspect: biological process
Evidence codes: IBA biological aspect of ancestor; IEA electronic annotation; ISS sequence or structural similarity

Genes annotated directly (4):
- LEP (leptin): involved in, IEA; ISS
- LEPR (leptin receptor): involved in, IEA
- STAT3 (signal transducer and activator of transcription 3): involved in, IBA; IEA
- UGCG (UDP-glucose ceramide glucosyltransferase): involved in, IEA

Further genes annotated to more specific terms (3):
- BBS2 (Bardet-Biedl syndrome 2)
- BBS4 (Bardet-Biedl syndrome 4)
- MKKS (MKKS centrosomal shuttling protein)

GO term: leptin-mediated signaling pathway
The series of molecular signals initiated by leptin binding to its receptor on the surface of a cell, and ending with the regulation of a downstream cellular process, e.g. transcription. Leptin is a hormone manufactured primarily in the adipocytes of white adipose tissue, and the level of circulating leptin is directly proportional to the total amount of fat in the body.
Identifier: GO:0033210
Synonyms: leptin-mediated signalling pathway
Parent terms: is a cytokine-mediated signaling pathway; part of cellular response to leptin stimulus
Child terms with annotated genes: negative regulation of appetite by leptin-mediated signaling pathway (4)
